ZNF514 (Homo sapiens): relations recorded in curated interaction databases

ZNF514 interacts with CENPB (BioGRID) [PMID 33961781]; CLU (IntAct) [PMID 31413325]; CMBL (IntAct/BioGRID) [PMID 24981860]; GYS1 (IntAct/BioGRID) [PMID 24981860]; H2AX (IntAct/BioGRID) [PMID 24981860]; H2BC11 (IntAct/BioGRID) [PMID 24981860]; PCBP3 (BioGRID) [PMID 33961781]; PRMT1 (IntAct/BioGRID) [PMID 24981860]; SAFB2 (IntAct/BioGRID) [PMID 24981860]; SIRT1 (BioGRID) [PMID 33961781]; SMARCAD1 (BioGRID) [PMID 33961781]; SRPK1 (IntAct/BioGRID) [PMID 23602568]; SRSF10 (IntAct/BioGRID) [PMID 24981860]; TP53 (IntAct/BioGRID) [PMID 24981860]; TRA2A (IntAct/BioGRID) [PMID 24981860]; TRA2B (IntAct/BioGRID) [PMID 24981860]; TRIM28 (IntAct/BioGRID) [PMID 24981860, 33961781]; USP34 (BioGRID) [PMID 33961781]; YBX1 (IntAct/BioGRID) [PMID 24981860]; ZNF430 (BioGRID) [PMID 33961781]; ZNF92 (BioGRID) [PMID 33961781].